# GOCC_RIXOSOME_COMPLEX

Organism: Mus musculus
Source: MSigDB 2026.2.Mm, GO cellular component

rixosome complex

Members (7):
Nol9, Tex10, Pelp1, Wdr18, Mdn1, Senp3, Las1l

Exact source: GO:0120330
